Organism: Homo sapiens
Source: MSigDB 2026.2.Hs, GO biological process

Members (9):
- SCGB3A1 (secretoglobin family 3A member 1)
- EHD1 (EH domain containing 1)
- EHD2 (EH domain containing 2)
- CAPN2 (calpain 2)
- MAPK14 (mitogen-activated protein kinase 14)
- RIPOR2 (RHO family interacting cell polarization regulator 2)
- CD53 (CD53 molecule)
- ADGRB1 (adhesion G protein-coupled receptor B1)
- MYOD1 (myogenic differentiation 1)

Gene list: GOBP_POSITIVE_REGULATION_OF_MYOBLAST_FUSION
positive regulation of myoblast fusion
Exact source: GO:1901741
